Organism: Mus musculus
Source: Mouse Genome Informatics, Mammalian Phenotype annotations of single-gene genotypes

Genes whose perturbation gives this phenotype (2):
- Pdk4 (pyruvate dehydrogenase kinase, isoenzyme 4): Pdk4<tm1Tok>/Pdk4<tm1Tok> PMID:21803180
- F2r (coagulation factor II thrombin receptor): F2r<tm1Ajc>/F2r<tm1Ajc> PMID:25460576

Further genes annotated to more specific terms (172):
Nfe2, Sost, Mgp, Mecom, Ifitm5, Fblim1, Socs2, Lrrk1, Fbn1, Fzd9, Sostdc1, Kitl, Hfe, Wwox, Gulp1, Pyy, Clec11a, Col1a2, Naca, Slc39a14, Bmp3, Chsy1, Rassf2, Fig4, Sfrp4,
Lmna, Ncoa1, Atp6v1h, Htra1, Notch2, Tmem178, Abcb4, Twsg1, Mir185, Ror2, Galnt3, Ano5, Nos2, Ppib, Csf1, Thra, Spon1, Isg15, Cst5, Cd68, Ppard, Fos, Pmepa1, Col2a1, Cldn12,
Prkar1a, Ibsp, Per2, Naa10, Scube2, Pdia3, Idh2, Wdr4, Farp2, Bmp2, Vdr, Fgfr3, Evc2, Cry2, Selenow, Ifngr1, Runx3, Lepr, Mims1, Ank, Cnmd, Agtr2, Gata1, Sbno2, Siglec15,
Ctsk, Phex, Stat1, P3h1, Pitx1, Tm4sf19, Gas5, Gpr55, Itln1, Gsk3b, Lgals3, Plekhm1, Gt(ROSA)26Sor, Gpr65, Bmncr, Hcst, Jdp2, Inpp4b, Cd47, Klf10, Serpinf1, Cldn18, Lifr, Nos1, Mmp2,
Pcdh7, Tnfsf11, Xylt1, Nbr1, Esrra, Idua, Ager, Lrp4, Runx2, Id1, Sh3bp2, Lif, Tnfsf14, hydro, Cebpb, Prdm5, Ackr1, Jak1, Plcg2, Slc10a7, Wrn, Ccn3, Akr1a1, Tmem119, Postn,
Bbln, Fam20c, Rin3, Ptpn2, Zbtb40, Usp1, Dpp3, Mcph1, Camk4, Il20ra, Mir188, Pax8, Notch3, Mir338, Hivep3, Sqstm1, Ciita, Snx10, Nabp2, Tnfrsf11a, Tmem64, Ptpre, Terc, Adipoq, Tmem263,
Mepe, Apoe, Col1a1, Ccr2, Tshr, Ncor2, Lrp5, Inpp5d, Mfap2, Clec2d, P3h4, Clcn7, Irak3, Pls3, Npffr2, Son, Adrb2, Nppc, Gnptab, Zfp467, Tyrobp, Ighm

Phenotype: abnormal bone volume
any anomaly in the amount of space occupied by bone tissue in the skeleton
Identifier: MP:0010874
Parent terms: is a abnormal bone structure
Child terms with annotated genes: increased bone volume (79); decreased bone volume (98); abnormal trabecular bone volume (110); abnormal compact bone volume (18)
